# ocular motility disease

Organism: Caenorhabditis elegans
Source: Alliance of Genome Resources disease annotations
Evidence codes: IEA electronic annotation

Disorders that feature impairment of eye movements as a primary manifestation of disease. These conditions may be divided into infranuclear, nuclear, and supranuclear disorders. Diseases of the eye muscles or oculomotor cranial nerves (III, IV, and VI) are considered infranuclear. Nuclear disorders are caused by disease of the oculomotor, trochlear, or abducens nuclei in the BRAIN STEM. Supranuclear disorders are produced by dysfunction of higher order sensory and motor systems that control eye movements, including neural networks in the CEREBRAL CORTEX; BASAL GANGLIA; CEREBELLUM; and BRAIN STEM. Ocular torticollis refers to a head tilt that is caused by an ocular misalignment. Opsoclonus refers to rapid, conjugate oscillations of the eyes in multiple directions, which may occur as a parainfectious or paraneoplastic condition (e.g., OPSOCLONUS-MYOCLONUS SYNDROME). (Adams et al., Principles of Neurology, 6th ed, p240)

Associated genes (1):
- C27B7.7 (Ig-like and fibronectin type-III domain-containing protein C27B7.7): implicated via orthology, IEA based on dscaml1 (Dre)

Further genes annotated to more specific terms (53):
ahr-1, ant-1.1, ant-1.2, ant-1.3, ant-1.4, ben-1, C27H6.9, C47E12.2, ceh-13, ceh-17, chin-1, dbl-1, dna-2, F25B4.7, frm-3, hlh-1, hmg-5, hum-6, kars-1, klp-12, let-756, maf-1, mec-7, mks-3, mks-5,
myo-1, myo-2, myo-3, myo-5, nhx-5, pes-1, pezo-1, polg-1, rnh-1.0, rnr-1, rnr-2, sax-3, sek-1, sem-4, sod-1, sod-5, tbb-1, tbb-2, tbb-4, tdp-1, top-3A, twnk-1, unc-2, unc-54, unc-68,
vab-23, vab-3, ZK930.2

Identifier: DOID:1279
Synonyms: conjugate gaze spasm; conjugate gaze spasms; convergence excess; Convergence Excesses; Convergence Insufficiencies; Convergence Insufficiency
Parent terms: is a central nervous system disease; is a eye disease; is a cranial nerve disease
Child terms with annotated genes: Athabaskan brainstem dysgenesis syndrome (1); Christianson syndrome (1); congenital fibrosis of the extraocular muscles (7); Joubert syndrome 6 (1); Joubert syndrome 7 (1); ophthalmoplegia (38); strabismus (5); pathologic nystagmus (7)
